C21-steroid hormone biosynthetic process
Mus musculus, Gene Ontology annotations

The chemical reactions and pathways resulting in the formation of C21-steroid hormones, steroid compounds containing 21 carbons which function as hormones.

Identifier: GO:0006700
Synonyms: C21-steroid hormone anabolism; C21-steroid hormone biosynthesis; C21-steroid hormone formation; C21-steroid hormone synthesis
Parent terms: is a C21-steroid hormone metabolic process; is a hormone biosynthetic process; is a steroid hormone biosynthetic process
Child terms with annotated genes: progesterone biosynthetic process (2); aldosterone biosynthetic process (3)
Aspect: biological process
Evidence codes: IBA biological aspect of ancestor; IDA direct assay; IEA electronic annotation; IMP mutant phenotype; ISO sequence orthology; ISS sequence or structural similarity

Genes annotated directly (4):
- Tspo (translocator protein): involved in, IMP PMID:15498831
- Star (steroidogenic acute regulatory protein): involved in, IMP PMID:15498831; IDA PMID:17050526
- Cyp27a1 (cytochrome P450, family 27, subfamily a, polypeptide 1): involved in, ISS
- Cyp11a1 (cytochrome P450, family 11, subfamily a, polypeptide 1): acts upstream of or within, IDA PMID:7527351 | involved in, IMP PMID:12145347; IMP PMID:20834160; IBA; ISO; 1 more

Genes annotated directly: involved in, ISO (4):
- Cyp21a1 (cytochrome P450, family 21, subfamily a, polypeptide 1)
- Hsd3b2 (hydroxy-delta-5-steroid dehydrogenase, 3 beta- and steroid delta-isomerase 2)
- Hsd3b3 (hydroxy-delta-5-steroid dehydrogenase, 3 beta- and steroid delta-isomerase 3)
- Hsd3b6 (hydroxy-delta-5-steroid dehydrogenase, 3 beta- and steroid delta-isomerase 6)

Further genes annotated to more specific terms (5):
Cyp11b1, Stard3, Scp2, Cyp11b2, Cacna1h
